inositol 1,4,5 trisphosphate binding
Homo sapiens, Harmonizome dataset GO Molecular Function Annotations 2025

Interacting selectively and non-covalently with inositol 1,4,5 trisphosphate. (Gene Ontology, GO_0070679)

Link: http://amigo.geneontology.org/amigo/term/GO:0070679
Set type: molecular function
Association: gene-molecular function associations from curated gene annotations
Measurement: association by literature curation

Genes (11):
CYTH2, ITPR1, ITPR2, ITPR3, RPH3A, TRPC1, TRPC3, TRPC4, TRPC5, TRPC6, TRPC7
